# acetylornithine deacetylase activity

Organism: Pseudomonas aeruginosa PAO1
Source: Gene Ontology annotations
Aspect: molecular function
Evidence codes: IBA biological aspect of ancestor

Catalysis of the reaction: N2-acetyl-L-ornithine + H2O = acetate + L-ornithine.

Genes annotated directly (2):
- argE (acetylornithine deacetylase): enables, IBA
- PA5390 (acetylornithine deacetylase): enables, IBA

Identifier: GO:0008777
Parent terms: is a hydrolase activity, acting on carbon-nitrogen (but not peptide) bonds, in linear amides; is a deacetylase activity
